# homoaconitate hydratase activity

Organism: Candida dubliniensis CD36
Source: Gene Ontology annotations
Aspect: molecular function
Evidence codes: IEA electronic annotation

Catalysis of the reaction: (-)-homoisocitrate = cis-homoaconitate + H2O.

Genes annotated directly (1):
- LYS4 (homoaconitate hydratase): enables, IEA

Identifier: GO:0004409
Parent terms: is a hydro-lyase activity
